microRNA: hsa-miR-1269b
Species: Homo sapiens
Database: DIANA-TarBase v9

Targets supported by HITS-CLIP (400):
TIMP2 NUP153 DEK NOP56 PITPNM2 UGP2 TOR1AIP1 TRIO ENSG00000272897 DHX57 MYLIP USP9X RBM6 SMAD2 MAN2A1 RNF149 MYPOP OXSR1 SRXN1 TTBK2 MAP4 CDK13 ERP44 DAAM1 HAT1
TEX10 ADAM10 KDM2B SOCS5 IGF1R ATP5PF RPA1 ARFGEF1 CDK9 NEIL2 KLF7 PTPRG ESYT2 ZFP91 KNG1 KIF5B TRMT5 ZNF326 TMX1 NFE2L2 ATMIN SETD2 AP3D1 CEP250 TXNRD1
JARID2 G3BP2 IPO5 PYCR1 ITSN1 TAB2 LRRC59 FASTKD5 ZNF592 UBXN7 NUFIP2 TMF1 SFXN1 CEP135 PIM2 SMURF1 PTPRJ OSBPL8 HUWE1 RNF141 FLNB CAPZA1 TAF11 EXTL3 ZKSCAN8
HMGA1 GATAD2A NPTN GOLGA2 HNRNPUL1 PAPOLG TCF12 THBS1 SP1 CLSTN1 CLPTM1 SLC38A2 NFE2L1 PAICS CCDC149 UBE2A ADAR AGO2 BRD10 PCYT1A ZFP91-CNTF LARP4B WAC NDFIP2 GNAI3
TRIM28 RFC2 KRT80 SPATS2L DCAF16 BMPR2 ZDHHC7 PPM1A MNT EIF5A2 BLTP3A NAA25 NDUFS4 PPT1 PSMB7 HSPA4 VDAC3 GOLPH3 ITPRID2 PHC3 DR1 RAPGEF6 UCK2 SMARCAD1 DDX6
SIX1 FN1 AKAP10 ATIC TAX1BP3 ZWINT NRP1 ARNT2 NUP88 CEBPG WWP1 KMT2A SBNO2 MDN1 RBM5 ACAD10 GPD2 MSH3 MTIF3 FAT1 TMEM131 SYPL1 GPAT3 MTOR ALAD
RNF10 LUC7L3 DNAJC11 FAM111A TPP2 CDKAL1 ALG9 ATF6B ARID4B AMMECR1L PURB ENSG00000258466 TBL1XR1 ASPM STK40 DUSP4 WDR26 SAMD8 EIF3D R3HDM1 XPO7 TEAD4 YTHDC1 GTF2A1 PPFIA1
BNC2 ARL1 APBB2 AGAP3 SERPINA1 GLMP DSG2 CUL3 ACTR3 PTAR1 MAPK14 UBR4 CD46 QSOX1 TMUB2 TENT5C YME1L1 TMEM164 SRSF2 GRB10 CCDC50 MAGI2 GNAI2 PDE12 CENPI
ENSG00000270299 NUP85 TRIP12 CHD1L ZC3H12C TOP2A GFM2 PEA15 CCNE2 LMNB2 CNOT1 SMAD3 ZZEF1 DESI2 ENSG00000258529 PDLIM1 SHPK TOP2B QKI IPO9 RBM18 AFF4 CPD ARIH1 PPP1R8
ABL2 RLF ELF2 AGFG1 RAB10 WDFY3 AFAP1 CCNT2 CPNE1 RBM23 HLA-B SH3KBP1 BUB3 SMAD5 HDHD5 MADD ANLN RNF19A GATAD2B GLS MIER1 RAD21 ELAC2 RIT1 FBXL5
HACD3 CFL2 COPS7B IL6ST SRSF11 SNAI2 ILF3 PIP4P2 MFN2 ACTN4 SMOC1 HIPK2 TAF5L ENSG00000262304 SEC23IP CTSD UVRAG SGK1 ENSG00000273217 TRPS1 SETD5 NCOR1 SLC9A8 DBF4 POLE2
TANC1 TMCO6 ARHGAP35 H6PD ARFGEF3 CLIP1 TUBB4B SETDB1 PACSIN2 GSK3B BAP1 RBFOX2 TANC2 TUBGCP4 RAB5A ACIN1 NFAT5 TP53BP1 ABCD3 HIPK3 FUS AK4 PRPF8 CDC42BPA BICC1
EIF3H CHD1 PDZD8 PRRC2A VPS25 PRKDC CD47 NFKBIZ PIKFYVE SERINC1 KPNB1 NPAT RNF145 BTAF1 RBM14 SLC20A1 UBE2B PLAA ABI1 GAPVD1 HBP1 EIF3A MBNL2 CILK1 ENSG00000250644
SMPDL3A SP3 TNIK AHNAK2 QRICH1 LETM1 EIF1AD UBE2E2 SPPL3 TRIM47 C1QBP STRA6 UBR2 CALM3 SKI RNF20 INPP5F PAPOLA HK2 TJP1 USP49 TADA2B KBTBD2 THAP12 MAP1B
SLC25A25 HACD1 UBQLN1 SON BMF TBCCD1 FSTL1 VPS13C SMURF2 MGA DIP2C SEC23B ZDHHC18 CGNL1 VAPB ZNF346 SLC29A1 ENSG00000288721 FUBP3 LAMC1 MAPK1 SLAIN2 PKM HSPD1 TOM1L2
FHL3 NR1D2 SRRM2 SEC61A1 ITGA2 MARF1 ACAP2 USP42 PM20D2 P2RX5-TAX1BP3 CAVIN1 ZBED6 MTCL2 SPEN CAAP1 FARSB ZFAND3 MED12 ELK3 ZFP36L2 BTBD7 ATXN7L3B NAT10 IPMK LEMD3

Targets supported by HITS-CLIP, PAR-CLIP (10):
- CCP110 (centriolar coiled-coil protein 110)
- RDH11 (retinol dehydrogenase 11)
- TNPO1 (transportin 1)
- PRRC2C (proline rich coiled-coil 2C)
- CDC42SE2 (CDC42 small effector 2)
- CLTC (clathrin heavy chain)
- TET2 (tet methylcytosine dioxygenase 2)
- MATCAP1 (microtubule associated tyrosine carboxypeptidase 1)
- VEZF1 (vascular endothelial zinc finger 1)
- CDK17 (cyclin dependent kinase 17)

Targets supported by PAR-CLIP (87):
SMG6 TMEM138 SLC25A23 REXO1 NUDT4 DNAJA1 PICALM HERPUD2 FBXO11 MATR3 PEX13 MT-CO3 RHEBL1 ERH ADNP ZBTB20 STAU1 MIER3 TOB1 RUNX1 WNK1 FDX1 DPY19L4 BRWD1 TNFRSF10A
MTPN PRSS8 BTN3A2 TIMP4 UBE2H CSNK2A2 GLRX3 ZBTB24 SPRYD4 ATF2 MBP THAP6 ATP6V1H SELENOI HACD2 DCAF1 PNPLA8 NKTR DVL2 GTF3C6 NUP155 SERINC3 PCF11 AKT2 COG8
PHLPP1 RBBP5 FOXO1 SNAP47 PCK2 ZNF451 KLF3 WRN PPM1B DESI1 ZNF681 CFAP97 SUPT5H H4C4 SPIDR CCND2 LARP4 ASAP2 ZNF281 NSMCE2 ZNF708 TMED7 SLC36A1 LNPK PHF12
YWHAE CNTN5 NSD3 ZMYM5 RPS21 DYNLT1 ERO1A AP3M2 RWDD2A PPEF1 GSE1 FHIP2A
